Relations of Homo sapiens EIF5A in MSigDB transcription factor motif sets, through Pathway Commons

EIF5A has its expression controlled by CBFA2T2; CBFA2T3; CREB1; E2F1; E4F1; EGR1; EGR4; ELK1; ETS1; ETS2; GABPA; GABPB1; GABPB2; HOXA4; IRF8; KLF12; MAX; MAZ; MEF2A; MEIS1; MTF1; MYC; NRF1; PAX3; PAX4.
EIF5A has its expression controlled by REL; RELA; RORA; RUNX1; SP1; SREBF1; STAT3; TCF3; TFDP1; VDR; VSX1; ZIC1.